mitotic actomyosin contractile ring, intermediate layer
Candida parapsilosis CDC317, Gene Ontology annotations

The region of the mitotic actomyosin ring in between the proximal layer and the actin filament layer. This region contains the accessory protein network, some actin filaments and connections between the proximal layer and the actin filament layer.

Identifier: GO:0120105
Synonyms: actomyosin contractile ring, intermediate layer
Parent terms: is a cellular anatomical structure; part of mitotic actomyosin contractile ring
Aspect: cellular component
Evidence codes: IEA electronic annotation

Genes annotated directly: located in, IEA (7):
- CST20 (mitogen-activated protein kinase kinase kinase kinase)
- MYO1 (myosin 1)
- DBF2 (serine/threonine-protein kinase)
- ACT1 (actin)
- CMP1 (calcineurin catalytic subunit A)
- CDC14 (phosphoprotein phosphatase)
- CPAR2_206890 (uncharacterized protein)
